clathrin-sculpted gamma-aminobutyric acid transport vesicle membrane
Homo sapiens, Harmonizome dataset COMPARTMENTS Curated Protein Localization Evidence Scores

The lipid bilayer surrounding a clathrin-sculpted gamma-aminobutyric acid transport vesicle. (Gene Ontology, GO_0061202)

Set type: cellular component
Association: protein-cellular component associations by integrating evidence from manual literature curation
Measurement: association by literature curation

Genes (8):
SYT1, SLC32A1, GAD1, GAD2, VAMP2, RAB3A, DNAJC5, HSPA8
